Organism: Sus scrofa
Source: Gene Ontology annotations
Aspect: biological process
Evidence codes: IBA biological aspect of ancestor; IEA electronic annotation; ISS sequence or structural similarity

Genes annotated directly (6):
- MASP1 (MBL associated serine protease 1): involved in, IBA; IEA
- C5 (complement C5): involved in, ISS
- C3 (complement C3): involved in, ISS
- FCN1 (ficolin (collagen/fibrinogen domain containing) 1): involved in, IBA; ISS
- FCN2 (ficolin 2): involved in, IBA; IEA; ISS
- MASP2 (MBL associated serine protease 2): involved in, IBA; IEA

Genes annotated directly: involved in, IEA (5):
KRT1, COLEC11, COLEC10, MBL2, MBL1

GO term: complement activation, lectin pathway
Any process involved in the activation of any of the steps of the lectin pathway of the complement cascade which allows for the direct killing of microbes and the regulation of other immune processes.
Identifier: GO:0001867
Synonyms: complement cascade, lectin pathway
Parent terms: is a complement activation; is a innate immune response
